Organism: Mus musculus
Source: Enrichr library ChEA 2022
Set type: target genes near binding peaks of a transcription factor in ChIP experiments
Resource: https://maayanlab.cloud/chea3/

Genes (516):
Aadac, Abcc2, Abcd2, Abcg2, Abhd5, Acot4, Acox2, Actn4, Actr8, Adam28, Adcy10, Adipoq, Agmo, Ahctf1, Ahi1, Ak3, Akr1d1, Alad, Alb, Aldh1a1, Alpk1, Alpl, Amn1, Anks4b, Apoa2,
Apobec1, Apoc4, Aqp9, Arf5, Arhgef9, Arid5b, Arl1, Arpc5, Asap3, Aspa, Asrgl1, Atad3a, Tat, Atp10b, Atp6v1b1, Atp6v1b2, Atp6v1e1, Atp8a1, Atp9b, Bach1, Bcat2, Bcl10, Blnk, Blzf1, Bmf,
Bmper, Bphl, Bptf, Brat1, Btf3l4, Btnl2, C1rl, C1s1, C4a, C4b, C6, C9, Cacul1, Cald1, Cbll1, Ccdc120, Ccdc141, Ccdc15, Cd300lg, Cdca4, Cdh1, Cdsn, Cfb, Cfh, Cfhr2,
Chic2, Cldn10, Cldn6, Clec2d, Clec7a, Clic1, Clp1, Clu, Cmtm6, Coa6, Col17a1, Cpeb3, Cps1, Crebrf, Crtc3, Cstb, Cstf2t, Cth, Ctsl, Cxcl9, Cyp17a1, Cyp2e1, Cyp7a1, Dact2, Dapk2,
Dcps, Ddc, Dennd4c, Depdc7, Derl1, Desi2, Dido1, Crp, Dnajc10, Dnajc17, Dpp9, Dpy30, Dusp16, Eapp, Ebpl, Echdc1, Echdc3, Ect2, Edc3, Lbp, Enpp3, Ensa, Entpd8, Erbb4, Erc1,
Erlin1, Esr1, Fabp1, Fah, Fam20a, Fam227b, Fam50b, Fam98b, Fbxo3, Fbxo47, Fbxw2, Fcer1g, Fetub, Fgb, Fgg, Fgl1, Fhit, Fktn, Flrt3, Fmo2, Fmo4, Fmo5, Fntb, Fosl2, Frrs1,
Fxyd1, Gc, Gbp2, Gbp3, Gbp6, Gcc1, Ggcx, Ghrl, Gltpd2, Gnl3l, Gnpnat1, Golim4, Got1, Gpld1, Gpr35, Gpr37l1, Gsta1, Gsta2, Gsta3, Gstm2, Gstp1, Gstt1, Gtf2a2, Gtf3c6, Gtpbp6,
Gsr, Gypc, Hamp, Hao1, Hbp1, Hbs1l, Hfe, Hgd, Hnrnpf, Hook3, Hsd11b1, Hsd17b10, Hsd17b13, Hsd17b2, Hspa1a, Hspa1b, Hspa1l, Hspb8, Iah1, Ifit3, Ifitm2, Ifngr1, Igbp1, Igdcc4, Imp3,
Igsf23, Il1rn, Il31ra, Il7, Insig2, Insl6, Rif1, Iqce, Isca2, Itih1, Izumo1, Jup, Kansl1l, Kbtbd8, Kctd3, Mpp1, Klb, Klf9, Klhl25, Klkb1, Kng1, Kpna1, Kpna3, Larp1, Lcmt1, Leap2,
Lect2, Letmd1, Lgals9, Lipc, Llgl1, Lman2, Lmbrd1, Lonrf3, Lrrc3, Lrrc61, Lrrc8d, Lrrfip2, Lyn, Lyst, Mal2, Maml2, Maob, Marveld1, Mat1a, Mboat7, Med14, Mettl3, Mex3c, Mfn2, Mgst1,
Micu1, Mkln1, Mocs2, Mogat2, Mreg, Mrfap1, Mrgpre, Mrpl48, Msh5, Mtrf1, Mtus1, Myadm, Ndufaf4, Neil1, Nicn1, Ninl, Nipal1, Nipsnap3b, Nlrc5, Nlrp3, Nme6, Nme7, Nnmt, Nol12, Nos1ap,
Npc2, Nploc4, Npm2, Nqo2, Nr1h4, Hrg, Nrg4, Nsun4, Nudt12, Nudt13, Nudt19, Numb, Orm1, Orm2, Pabpn1, Palmd, Pcca, Pcdh1, Pctp, Pde6h, Pde7b, Pdhb, Per3, Phka1, Pias4,
Pid1, Pigu, Pik3ap1, Pik3c2g, Pik3r1, Pip5k1a, Pkp2, Pla1a, Plekhf1, Plekhs1, Plg, Plin2, Plscr2, Plxnb1, Pml, Pmvk, Pnp, Pold4, Polg2, Polr3gl, Ppm1d, Ppp1r3f, Ppp6r2, Prg4, Prodh2,
Prox2, Prpf4b, Prpsap1, Prr14l, Prss8, Psma4, Psmb10, Psmd13, Psmd4, Pxk, R3hcc1l, Rab20, Rab26, Rab40b, Rab43, Rab6a, Rabggta, Rad54l2, Ralb, Ralgps2, Ranbp9, Rasa4, Rasgef1b, Rbp1, Rchy1,
Rdh16, Rdm1, Relb, Rictor, Riok2, Rnase10, Rnf125, Rnf170, Rorc, Rps10, Rps27a, Rps4x, Rps6ka3, Rrbp1, S100a1, S100a13, S100a14, Saa1, Saa2, Sack1f, Samd9l, Sdcbp, Sdhaf1, Sdr42e1, Sec24a,
Selenbp1, Serpina11, Serpina12, Serpinc1, Serpinf1, Serping1, Sfmbt1, Shcbp1l, Shh, Shmt1, Siae, Sirt3, Sirt4, Slc10a1, Slc10a5, Slc17a4, Slc18a1, Slc20a2, Slc22a5, Slc25a14, Slc25a15, Slc25a5, Slc26a1, Slc2a2, Slc30a10,
Slc35d1, Slc38a7, Slc39a13, Slc47a1, Slc6a13, Slco1c1, Smg7, Smyd5, Snf8, Snrk, Sntg2, Sorbs2, Xdh, Sos2, Sp100, Sp110, Spa17, Spatc1, Spc24, Specc1, Spty2d1, Srpk2, Sspn, St7, Stag2,
Stat3, Stx8, Suclg2, Sult1b1, Sun1, Susd1, Svil, Syt11, Syt12, Taar1, Taf15, Taf6l, Tanc1, Tango2, Tbc1d10b, Tbc1d15, Tbc1d20, Tbc1d2b, Tchhl1, Tdo2, Tdrkh, Tfcp2, Tfe3, Tfr2, Thada,
Thap6, Thbs1, Timm21, Tlcd2, Tm7sf3, Tmem107, Tmem144, Tmem14a, Tmem52b, Tmem53, Tmprss4, Tmt1b, Tnfaip6, Tnfrsf12a, Tnfsf14, Tnk2, Tnrc6b, Traf5, Treh, Trim11, Trim13, Trim26, Trim62, Trim69, Tsen34,
Tshz1, Tshz2, Tspan31, Tti2, Tuba1b, Tubg1, Tuft1, Txlng, Txndc12, Ube2l6, Ubp1, Ugt2a3, Ugt3a2, Unc93a, Upp2, Uroc1, Uty, Vcpip1, Vnn1, Vps41, Vstm4, Vta1, Wbp1l, Wdr76, Whamm,
Wrap53, Yif1b, Ythdf2, Zbtb20, Zbtb21, Zbtb44, Zbtb7c, Zdhhc9, Zer1, Zfand4, Zfyve19, Zmym2, Zmym5, Zmym6, Znrf1

Set: EGR1 23403033 ChIP-Seq LIVER Mouse
Study: PMID:23403033
